Organism: Gallus gallus
Source: miRDB v6.0
Method: targets predicted by MirTarget, scored from 50 to 100; a score above 80 is most likely real

Predicted targets, score 80 to 90 (12):
ADH1C, ANKRD10, ASIC1, EPB41L4B, FBXL7, KIF21B, MAML1, PHTF2, PIK3C2G, PPP1R14C, RHOA, TRPS1

Predicted targets, score 90 to 100 (4):
RGS12, SPG21, ATP1B3, KCNQ3

Transcript models since retired from RefSeq, score 80 or more (28):
- XM_015291308
- XM_004936967
- XM_015283042
- XM_421005
- XM_015282887
- XM_015282892
- XM_015291316
- XM_015282345
- XM_015282888
- XM_015282891
- XM_015291317
- XM_015282890
- XM_015289011
- XM_015282883
- XM_015291315
- XM_015275735
- XM_004939910
- XM_015282885
- XM_004939911
- XM_015282889
- XM_015282882
- XM_418290
- XM_001235392
- XM_015275736
- XM_015291314
- XM_015282886
- XM_015282881
- XM_015282884

microRNA: gga-miR-1598
